Organism: Homo sapiens
Source: Harmonizome dataset GeneRIF Biological Term Annotations
Set type: biological term
Association: gene-biological term associations from literature-supported statements describing functions of genes
Measurement: association by literature curation

Genes (4):
SMAD7, SMAD5, ACVR1, SMAD1

Gene set: dorsomorphin
A pyrazolopyrimidine that is pyrazolo[1,5-a]pyrimidine which is substituted at positions 3 and 6 by pyridin-4-yl and p-[2-(piperidin-1-yl)ethoxy]phenyl groups, respectively. It is a potent, selective, reversible, and ATP-competitive inhibitor of AMPK (AMP-activated protein kinase, EC 2.7.11.31) and a selective inhibitor of bone morphogenetic protein (BMP) signaling. (Chemical Entities of Biological Interest Ontology, CHEBI_78510)
